Gene list: DOV13
Species: Homo sapiens
Database: Harmonizome dataset COSMIC Cell Line Gene CNV Profiles
Description: Ovarian carcinoma cell line. (BRENDA Tissue and Enzyme Source Ontology, BTO_0003638)
Set type: cell line
Association: gene-cell line associations by copy number variation of gene across cell lines
Measurement: copy number variation by microarray

Low copy number (13):
- NF2 (NF2, moesin-ezrin-radixin like (MERLIN) tumor suppressor)
- SLC38A4 (solute carrier family 38 member 4)
- AMIGO2 (adhesion molecule with Ig like domain 2)
- PCED1B (PC-esterase domain containing 1B)
- SLC38A1 (solute carrier family 38 member 1)
- NELL2 (neural EGFL like 2)
- TMEM117 (transmembrane protein 117)
- LINC00938 (long independently transcribed non-coding RNA 938)
- ARID2 (AT-rich interaction domain 2)
- DBX2 (developing brain homeobox 2)
- SCAF11 (SR-related CTD associated factor 11)
- SLC38A2 (solute carrier family 38 member 2)
- ANO6 (anoctamin 6)
